cellular respiration
Arabidopsis thaliana, Gene Ontology annotations

The enzymatic release of energy from inorganic and organic compounds (especially carbohydrates and fats) which either requires oxygen (aerobic respiration) or does not (anaerobic respiration).

Identifier: GO:0045333
Synonyms: oxidative metabolic process; oxidative metabolism
Parent terms: is a energy derivation by oxidation of organic compounds
Child terms with annotated genes: aerobic respiration (206); anaerobic respiration (9); respiratory electron transport chain (71)
Aspect: biological process
Evidence codes: IDA direct assay; IEA electronic annotation; IGI genetic interaction; TAS traceable author statement

Genes annotated directly (6):
- AOX1A (alternative oxidase 1A): acts upstream of or within, IDA PMID:15642340
- AT1G07030 (Mitochondrial substrate carrier family protein): acts upstream of or within, IGI with AT2G30160 PMID:31850005
- AT2G30160 (Mitochondrial substrate carrier family protein): acts upstream of or within, IGI with AT1G07030 PMID:31850005
- AT4G17650 (Polyketide cyclase / dehydrase and lipid transport protein): involved in, IEA
- ND2: acts upstream of or within, TAS PMID:8737990
- ND5: acts upstream of or within, TAS PMID:1377099

Further genes annotated to more specific terms (222):
SMP2, cox1, AT1G19530, PDH-E1 BETA, ndhK, AT2G20420, PPC1, PFK6, iPGAM1, AT3G15640, AT1G56190, AT4G28005, SDH3-2, ndhA, SDHAF2, PPC4, AT5G22140, AT2G41730, PGM, SDH3-1, PPC3, AOX1B, AT5G15120, mMDH1, AT3G27240,
AT1G47845, HXK2, IM, AT5G08570, IDH-V, AT3G27220, FUM2, SDH2-1, PFK2, AT5G13440, ndhE, MEE51, IDH2, GAPCP-2, c-NAD-MDH2, iPGAM2, MDH, AT2G36580, ADNT1, SDH2-2, CSY3, PFK1, At2g07695, TPI, FBA7,
GAPC2, HXK3, AT1G54220, FBA2, PNP-A, PFK7, AT1G33055, AT4G29480, AT5G65750, PPC2, PMDH1, PKp3, PGK1, LOS2, AT5G42740, SDH7, PFK5, AT2G07718, mtACP2, ND1, AT2G19680, MAB1, AOX2, NDC1, AT3G52730,
FBA6, mMDH2, c-NAD-MDH3, D2HGDH, SDH1-1, FBA5, AT3G07480, CSY5, AT1G12000, AT5G11770, AT2G02510, atpB, AT3G10020, PMDH2, PIFI, MT-CYB, AT1G05575, ATCS, AT4G26390, AT2G07785, AT1G14450, AT5G40810, AT5G14590, IDH-IV, GAPCP-1,
AT5G56350, IDH-VI, ICDH, AT1G51650, LTA2, AT1G22170, PKP-ALPHA, TIM, AT5G08300, AT1G52710, AT2G34590, cICDH, COX3, ATHXK4, AT5G63680, AT2G36220, GAPC1, AT5G25450, VDAC3, FUM1, AT3G49160, PGK, QS, c-NAD-MDH1, ENOC,
AT2G07786, AT1G16700, KP1, AT3G04050, AT2G07687, ACO1, SDH4, AT5G05370, AOX1D, SDH2-3, AT3G03070, EMB3003, ndhD, AT4G26210, cox2, AT1G76200, FBA8, AT5G67490, LTA3, AT5G13430, ENO1, ndhF, ndhB, AT4G02580, CSY2,
AOX1C, AT4G32470, AT1G15120, AT5G52840, FH, EMB1467, nad7, FBA1, AT1G80230, PDH-E1 ALPHA, HKL3, PPR40, AT1G20950, FBA4, SDH8, AT1G79010, AT5G08690, AT4G26910, AT2G07727, ETFQO, PDE345, CI51, CYTC-1, LPD1, PFK3,
AT5G10040, AT3G55650, AT4G37830, ACO2, AT3G06310, HXK1, AT2G07695, IDH-III, AT3G13930, ATP5, CIB22, ACO3, AT3G44190, IVD, SDH5, HKL1, AT3G25960, SDH1-2, E1 ALPHA, nad4L, MTACP-1, AT5G08670, AT3G55810, PFK4, AT5G18800,
AT3G10860, AT5G55070, FRO1, PKP-BETA1, CYTC-2, PGI1, AT5G08680, AT3G52990, nad4, IDH1, SDH6, CSY1, AT1G76550, AT3G55410, AT2G07689, At2g07718, IAR4, AT5G58330, RHD2, AT5G23250, petB, AT2G01090
